# inositol-3-phosphate synthase activity (GO:0004512)

Organism: Mus musculus
Source: miEAA, GO Annotations indirect mature

microRNAs (1):
mmu-miR-9-5p
